Organism: Homo sapiens
Source: Probes & Drugs

Targets (49):
- ADCY3 (adenylate cyclase 3): biochemical pActivity 6.0
- ADORA1 (adenosine A1 receptor): biochemical pActivity 6.0
- ADORA2B (adenosine A2b receptor): biochemical pActivity 6.0
- ADRA1A (adrenoceptor alpha 1A): biochemical pActivity 6.0
- ADRA1B (adrenoceptor alpha 1B): biochemical pActivity 6.0
- ADRA2A (adrenoceptor alpha 2A): biochemical pActivity 6.0
- ADRA2B (adrenoceptor alpha 2B): biochemical pActivity 6.0
- ADRB1 (adrenoceptor beta 1): biochemical pActivity 6.0
- ADRB2 (adrenoceptor beta 2): biochemical pActivity 6.0
- CACNA1B (calcium voltage-gated channel subunit alpha1 B): biochemical pActivity 6.0
- CACNA1C (calcium voltage-gated channel subunit alpha1 C): biochemical pActivity 6.0
- CCKBR (cholecystokinin B receptor): biochemical pActivity 6.0
- CHRM1 (cholinergic receptor muscarinic 1): biochemical pActivity 6.0
- CHRM2 (cholinergic receptor muscarinic 2): biochemical pActivity 6.0
- CNR1 (cannabinoid receptor 1): biochemical pActivity 5.26
- DRD1 (dopamine receptor D1): biochemical pActivity 6.0
- GABRA1 (gamma-aminobutyric acid type A receptor subunit alpha1): biochemical pActivity 6.0
- GLRA1 (glycine receptor alpha 1): biochemical pActivity 6.0
- GRIA3 (glutamate ionotropic receptor AMPA type subunit 3): biochemical pActivity 6.0
- GRIK1 (glutamate ionotropic receptor kainate type subunit 1): biochemical pActivity 6.0
- GRIN1 (glutamate ionotropic receptor NMDA type subunit 1): biochemical pActivity 6.0
- HRH1 (histamine receptor H1): biochemical pActivity 5.96
- HRH2 (histamine receptor H2): biochemical pActivity 6.0
- HRH3 (histamine receptor H3): biochemical pActivity 5.17
- HTR2A (5-hydroxytryptamine receptor 2A): biochemical pActivity 6.28
- HTR2C (5-hydroxytryptamine receptor 2C): biochemical pActivity 5.7
- HTR4 (5-hydroxytryptamine receptor 4): biochemical pActivity 6.0
- HTR6 (5-hydroxytryptamine receptor 6): biochemical pActivity 5.55
- INPPL1 (inositol polyphosphate phosphatase like 1): biochemical pActivity 6.0
- KCNJ1 (potassium inwardly rectifying channel subfamily J member 1): biochemical pActivity 6.0
- KCNMB1 (potassium calcium-activated channel subfamily M regulatory beta subunit 1): biochemical pActivity 6.0
- LMNA (lamin A/C): biochemical pActivity 8.7
- NOS1 (nitric oxide synthase 1): biochemical pActivity 6.0
- NPY1R (neuropeptide Y receptor Y1): biochemical pActivity 6.0
- NT5E (5'-nucleotidase ecto): biochemical pActivity 6.0
- OPRD1 (opioid receptor delta 1): biochemical pActivity 6.0
- OPRK1 (opioid receptor kappa 1): biochemical pActivity 6.0
- OPRM1 (opioid receptor mu 1): biochemical pActivity 6.0
- PRKCA (protein kinase C alpha): biochemical pActivity 6.0
- SCN1A (sodium voltage-gated channel alpha subunit 1): biochemical pActivity 6.0
- SCN2A (sodium voltage-gated channel alpha subunit 2): biochemical pActivity 6.0
- SIGMAR1 (sigma receptor chaperone 1): biochemical pActivity 6.0
- SLC6A2 (solute carrier family 6 member 2): inhibitor; biochemical pActivity 6.27; cellular pActivity 6.16
- SLC6A3 (solute carrier family 6 member 3): inhibitor; biochemical pActivity 5.03; cellular pActivity 5.28
- SLC6A4 (solute carrier family 6 member 4): inhibitor; biochemical pActivity 7.57; cellular pActivity 7.46; drug target
- SST (somatostatin): biochemical pActivity 6.0
- TACR1 (tachykinin receptor 1): biochemical pActivity 6.0
- TACR2 (tachykinin receptor 2): biochemical pActivity 6.0
- TACR3 (tachykinin receptor 3): biochemical pActivity 6.0

Compound: VENLAFAXINE
